# abnormal sodium ion homeostasis

Organism: Mus musculus (genes given as human orthologs)
Source: Harmonizome dataset MPO Gene-Phenotype Associations
Set type: phenotype
Association: gene-phenotype associations from phenotyping studies of knockout mice
Measurement: association by various assays depending on phenotype

anomaly in the processes involved in the maintenance of an internal equilibrium of sodium ions within the body or between a cell and its external environment (Mammalian Phenotype Ontology, MP_0011977)

Genes (87):
- ACP2 (acid phosphatase 2, lysosomal)
- ACSBG2 (acyl-CoA synthetase bubblegum family member 2)
- ADAMTS1 (ADAM metallopeptidase with thrombospondin type 1 motif 1)
- ADCY6 (adenylate cyclase 6)
- AGT (angiotensinogen)
- AGTR2 (angiotensin II receptor type 2)
- AKR1B1 (aldo-keto reductase family 1 member B)
- ALDH16A1 (aldehyde dehydrogenase 16 family member A1)
- AQP1 (aquaporin 1 (Colton blood group))
- AVPR2 (arginine vasopressin receptor 2)
- BBS4 (Bardet-Biedl syndrome 4)
- BRPF1 (bromodomain and PHD finger containing 1)
- BSND (barttin CLCNK type accessory subunit beta)
- BTK (Bruton tyrosine kinase)
- C1orf198 (chromosome 1 open reading frame 198)
- CACNA1S (calcium voltage-gated channel subunit alpha1 S)
- CBX6 (chromobox 6)
- CD200 (CD200 molecule)
- CLDN2 (claudin 2)
- CLDN7 (claudin 7)
- CLTRN (collectrin, amino acid transport regulator)
- CYBB (cytochrome b-245 beta chain)
- CYP11A1 (cytochrome P450 family 11 subfamily A member 1)
- CYP4A11 (cytochrome P450 family 4 subfamily A member 11)
- DBN1 (drebrin 1)
- DDOST (dolichyl-diphosphooligosaccharide--protein glycosyltransferase non-catalytic subunit)
- DNAJC19 (DnaJ heat shock protein family (Hsp40) member C19)
- DNASE2B (deoxyribonuclease 2 beta)
- DRD2 (dopamine receptor D2)
- DRD3 (dopamine receptor D3)
- DUSP4 (dual specificity phosphatase 4)
- FAM53B (family with sequence similarity 53 member B)
- FARSA (phenylalanyl-tRNA synthetase subunit alpha)
- FHL1 (four and a half LIM domains 1)
- GAR1 (GAR1 ribonucleoprotein)
- GNA11 (G protein subunit alpha 11)
- GUCA2B (guanylate cyclase activator 2B)
- HSD11B2 (hydroxysteroid 11-beta dehydrogenase 2)
- HSPA4L (heat shock protein family A (Hsp70) member 4 like)
- KCNJ1 (potassium inwardly rectifying channel subfamily J member 1)
- KCNK5 (potassium two pore domain channel subfamily K member 5)
- LIN7C (lin-7 cell polarity scaffold C)
- LOC102723475 (potassium voltage-gated channel subfamily E regulatory subunit 1B)
- MAP3K1 (mitogen-activated protein kinase kinase kinase 1)
- MAS1 (MAS1 proto-oncogene, G protein-coupled receptor)
- MOCS2 (molybdenum cofactor synthesis 2)
- MPV17 (mitochondrial inner membrane protein MPV17)
- MTA1 (metastasis associated 1)
- MYO7A (myosin VIIA)
- NACAD (NAC alpha domain containing)
- NEDD4L (NEDD4 like E3 ubiquitin protein ligase)
- NPPA (natriuretic peptide A)
- NR3C2 (nuclear receptor subfamily 3 group C member 2)
- PER2 (period circadian regulator 2)
- PTGER1 (prostaglandin E receptor 1)
- RPE65 (retinoid isomerohydrolase RPE65)
- RXFP2 (relaxin family peptide receptor 2)
- SCNN1B (sodium channel epithelial 1 subunit beta)
- SCNN1G (sodium channel epithelial 1 subunit gamma)
- SCTR (secretin receptor)
- SGK1 (serum/glucocorticoid regulated kinase 1)
- SIRT2 (sirtuin 2)
- SLC12A1 (solute carrier family 12 member 1)
- SLC12A3 (solute carrier family 12 member 3)
- SLC26A3 (solute carrier family 26 member 3)
- SLC2A9 (solute carrier family 2 member 9)
- SLC4A11 (solute carrier family 4 member 11)
- SLC4A4 (solute carrier family 4 member 4)
- SLC5A2 (solute carrier family 5 member 2)
- SLCO1B3 (solute carrier organic anion transporter family member 1B3)
- SMYD2 (SET and MYND domain containing 2)
- SPP1 (secreted phosphoprotein 1)
- STK39 (serine/threonine kinase 39)
- SYTL1 (synaptotagmin like 1)
- TFCP2L1 (transcription factor CP2 like 1)
- TGFB1 (transforming growth factor beta 1)
- TXNIP (thioredoxin interacting protein)
- UMOD (uromodulin)
- UPK2 (uroplakin 2)
- USH1C (USH1 protein network component harmonin)
- VAV2 (vav guanine nucleotide exchange factor 2)
- VAV3 (vav guanine nucleotide exchange factor 3)
- VDR (vitamin D receptor)
- WNK1 (WNK lysine deficient protein kinase 1)
- WNK4 (WNK lysine deficient protein kinase 4)
- WTAP (WT1 associated protein)
- WWOX (WW domain containing oxidoreductase)

Link: http://www.informatics.jax.org/searches/Phat.cgi?id=MP:0011977
